Organism: Homo sapiens
Source: Enrichr
Each entry lists genes read from a pathway figure of a published paper.

## PMC7465660 F5
Genes: ZEB2, MYC, MSH2, EZH2, BATF

## PMC4175497 F1
Genes: ACHE, APP, ARC, GSK3B, MAP1B, MMP9

## PMC4177022 F6
Genes: CASP8, AVEN, CASP9, APAF1, CASP7, CASP10, FAS, BIRC3

## PMC4177028 F2
Genes: CPT2, AK1, MAL, AK2, CD36

## PMC4177547 F1
Genes: RHEB, PTEN, TSC2, TSC1, RICTOR, MTOR

## PMC4177605 F3
Genes: FABP3, PLTP, UBC, MMP1, CPT2, LPL, UCP1, MMP1A

## PMC7930745 F3
Genes: SMAD3, SMAD2, SMAD4, CDH2, CDH1, MAK

## PMC6613841 F8
Genes: MAVS, IRF3, IRF7, ATG5, RIGI

## PMC4179613 F3
Genes: LCK, EPO, CDK4, BCL10, NEB, FYN, CBL, LAT

## PMC4179923 F6
Genes: XIAP, FAS, RARB, FADD, RARA, BID

## PMC4180627 F1
Genes: DBP, PTH, VDR, CASR, CYP24A1, FGF23

## PMC4181723 F7
Genes: MYD88, STAT1, TRAF6, IRF3, TNF

## PMC4182081 F4
Genes: RET, TPR, TFG, MYC, BRAF

## PMC4182853 F1
Genes: ATF2, EEF2K, EBP, PRKD1, EEF2

## PMC4184787 F2
Genes: CTSB, NCEH1, TG, SOAT2, IRF3, MGST2, IL18

## PMC4604094 F2
Genes: PIGQ, RPE, MET, ENO2, CBL, GPI, PTS, GCK

## PMC4185231 F6
Genes: TLR2, GSK3B, ALDH1A2, TLR6, FOXP3

## PMC4185425 F1
Genes: SMAD3, ZAP70, APC, CD80, CD28, CTLA4

## PMC4186342 F1
Genes: RAB10, CD14, TMED7, TLR4, RAB7B

## PMC4189469 F1
Genes: SERPINB11, SERPINB3D, TF, SERPINB3, TRF, SPP1, A2M

## PMC4664160 F4
Genes: TXNIP, NLRP3, BCL2, BAX, EIF2A, MCL1, ATF4

## PMC4189877 F2
Genes: MED14, DND1, ELP2, MED16, MORC1

## PMC4190013 F1
Genes: CXCL10, IFNE, RNASEL, STAT2, IRF9, IRF7, TYK2, IFNAR2

## PMC4190549 F1
Genes: BAD, FAS, PTEN, PDK1, MTOR

## PMC4190552 F1
Genes: CYSLTR2, CYSLTR1, LTB, LTA, RELB

## PMC2278039 F2
Genes: RB1, TSC2, TRAF2, TSC1, MTOR

## PMC4190587 F3
Genes: SRC, MYOCD, PIM1, ELK1, KLF5, KLF4

## PMC4191248 F2
Genes: EGF, AKT2, TP53, PTEN, ANO7, TGFA, KRAS, GLI1

## PMC7509416 F1
Genes: ATF2, GSK3B, ATF1, DLG4, MAK, TAB2, ATF1-PS

## PMC4191269 F1
Genes: ATF2, ATF3, SRC, CREB1, SP1, ATF1, ATF1-PS

## PMC4191651 F3
Genes: MYD88, MVP, IRF3, TLR9, TLR3

## PMC4191659 F2
Genes: CXCL8, SRC, EGF, STAT3, BCL2, EGFR

## PMC4191885 F5
Genes: FOXA2, SHH, GLI2, GATA3, GLI1

## PMC4192457 F2
Genes: UVRAG, BNIP3, ULK1, MTOR, ATG14, ATG13

## PMC182218 F2
Genes: SFRP4, PTH, MEPE, LRP6, FGF23, PHEX

## PMC4194559 F1
Genes: RHOA, ROCK1, ROCK2, MAP2, RHOB, RHOC, CDC42

## PMC4196247 F6
Genes: ELOVL1, ELOVL2, ELOVL5, ELOVL3, ELOVL4

## PMC5424863 F2
Genes: RHEB, AKT3, AKT1, PTEN, TSC2, TSC1, PDK1

## PMC4196580 F9
Genes: ELMO1, REL, CRK, RHOD, DOCK2, SHE, ITK

## PMC5427221 F1
Genes: CR1, BCR, CR2, AFP, CP, CD46, C3


Collection: PFOCR Pathways 2023
